PMC5584748 F3
Homo sapiens, Enrichr library PFOCR Pathways 2023

Study: PMC5584748
Set type: genes read from a pathway figure of a published paper
Resource: https://pfocr.wikipathways.org/

Genes (27):
- CYP1A1 (cytochrome P450 family 1 subfamily A member 1)
- CYP1A2 (cytochrome P450 family 1 subfamily A member 2)
- CYP2A4
- CYP2A5
- CYP2A6 (cytochrome P450 family 2 subfamily A member 6)
- CYP2B10
- CYP2B6 (cytochrome P450 family 2 subfamily B member 6)
- CYP2C18 (cytochrome P450 family 2 subfamily C member 18)
- CYP2C29
- CYP2C38
- CYP2C39
- CYP2C55
- CYP2C65
- CYP2C66
- CYP2C8 (cytochrome P450 family 2 subfamily C member 8)
- CYP2C9 (cytochrome P450 family 2 subfamily C member 9)
- CYP3A11
- CYP3A13
- CYP3A16
- CYP3A4 (cytochrome P450 family 3 subfamily A member 4)
- CYP3A41A
- CYP3A41B
- CYP3A44
- CYP3A5 (cytochrome P450 family 3 subfamily A member 5)
- CYP3A7 (cytochrome P450 family 3 subfamily A member 7)
- DHRS9 (dehydrogenase/reductase 9)
- LRAT (lecithin retinol acyltransferase)
